Organism: Bos taurus
Source: Gene Ontology annotations
Aspect: biological process
Evidence codes: IBA biological aspect of ancestor; IEA electronic annotation; IMP mutant phenotype

Genes annotated directly (5):
- TUBG2 (tubulin gamma 2): involved in, IBA
- TUBG1 (tubulin gamma 1): involved in, IEA; IBA
- PTGS2 (prostaglandin-endoperoxide synthase 2): involved in, IMP PMID:21293029
- AURKA (aurora kinase A): involved in, IEA
- MOS (MOS proto-oncogene, serine/threonine kinase): involved in, IEA

Further genes annotated to more specific terms (7):
WASHC5, SKA3, GOLGA2, SKA2, SKA1, DCAF13, NDC80

GO term: meiotic spindle organization
A process that is carried out at the cellular level which results in the assembly, arrangement of constituent parts, or disassembly of the microtubule spindle during a meiotic cell cycle.
Identifier: GO:0000212
Synonyms: meiotic spindle organisation; spindle organization during meiosis
Parent terms: is a spindle organization; is a meiotic cell cycle process
Child terms with annotated genes: meiotic spindle assembly (7)
